Organism: Homo sapiens
Source: DisGeNET, all sources
Class: Disease or Syndrome

Score 0.3 or more (1):
- POMC (proopiomelanocortin)

Score 0.1 to 0.3 (165):
CHD7 GSN SOST TUBB6 ACADS ACTA1 AGTR2 BIN1 SLC25A4 ASAH1 CHKB CHRNA1 CHRNB1 CHRND CHRNE CLCN4 CLCN7 COL4A1 COL6A1 COL6A2 COL6A3 COL12A1 COL13A1 DCTN1 DES
DLG3 DMD DMPK DNA2 DNM2 DPAGT1 EYA1 ACSL4 FRG1 GDI1 GFPT1 GJA1 HCFC1 HLA-DRB1 HOXB1 LAMA2 LAMB2 LRP4 LRP5 MECP2 MTM1 MUSK MYH7 NEB NF2
PAK3 PDGFB PEX1 PEX6 PEX10 PEX12 PEX13 PEX14 POLG PEX19 PEX2 PEX5 RAPSN REV3L RPS6KA3 RYR1 SCN4A SGCD SIX1 SLC18A3 SMARCB1 SYP TGFB1 TK2 TSPAN7
TPM2 TPM3 TTN UBA1 ZNF711 ZNF41 PABPN1 GAN USP9X COLQ PEX3 TNFSF11 PEX11B SQSTM1 MTMR2 LARGE1 CRLF1 PEX16 ARHGEF6 BAG3 SEMA3E FRMPD4 BMS1 PTDSS1 MED12
GNE SPEG TCIRG1 POMT1 MID2 IL1RAPL1 POLG2 CNKSR2 TRIM32 IQSEC2 PLXND1 SLC39A14 CLCF1 FTSJ1 SNX10 GMPPB POMT2 LRP12 SUFU ADA2 DLL4 PEX26 ZC4H2 ANKH LMOD3
BTNL2 GJC2 SALL4 SELENON SPTBN4 TRPV4 SLC5A7 STEEP1 NOD2 MTMR14 UPF3B FKRP SLC52A2 SH3TC2 NARS2 ALG13 PYROXD1 MEGF10 MYPN SLC9A7 ALG2 MGME1 SLC52A3 RAB39B ADSS1
KLHL40 AMER1 PTCHD1 SIX5 ARX ALG14 ANO5 AK9 DOK7 KY ZNF81 AGRN MYMK USP27X CHCHD10

Score below 0.1, mostly text-mined (16):
- ALB (albumin)
- CRP (C-reactive protein)
- CSF2 (colony stimulating factor 2)
- ELK3 (ETS transcription factor ELK3)
- EPHB1 (EPH receptor B1)
- LAMC2 (laminin subunit gamma 2)
- SLC6A2 (solute carrier family 6 member 2)
- TPO (thyroid peroxidase)
- BRPF1 (bromodomain and PHD finger containing 1)
- TUBB3 (tubulin beta 3 class III)
- CXCL13 (C-X-C motif chemokine ligand 13)
- SMUG1 (single-strand-selective monofunctional uracil-DNA glycosylase 1)
- HPGDS (hematopoietic prostaglandin D synthase)
- SLCO6A1 (solute carrier organic anion transporter family member 6A1)
- GSTK1 (glutathione S-transferase kappa 1)
- ORI6

Disease: Facial paralysis
UMLS: C0015469
